GO term: DNA damage checkpoint signaling
Species: Dictyostelium discoideum
Database: Gene Ontology annotations
Description: A signal transduction process that contributes to a DNA damage checkpoint.
Identifier: GO:0000077
Synonyms: DNA damage checkpoint; signal transduction involved in DNA damage checkpoint
Parent terms: is a DNA integrity checkpoint signaling; is a signal transduction in response to DNA damage
Child terms with annotated genes: mitotic DNA damage checkpoint signaling (15)
Aspect: biological process
Evidence codes: IBA biological aspect of ancestor; IDA direct assay; IEA electronic annotation; ISS sequence or structural similarity

Genes annotated directly (6):
- adprt1A (NAD+ ADP-ribosyltransferase): involved in, IDA PMID:28973445
- hus1 (checkpoint clamp complex protein): acts upstream of or within, ISS | involved in, IEA
- ifkB (GCN2 subfamily protein kinase): involved in, IEA
- ifkC (GCN2 subfamily protein kinase): involved in, IEA
- rad1 (checkpoint clamp complex protein): acts upstream of or within, ISS | involved in, IEA; IBA
- rad9 (component of 9-1-1 complex): acts upstream of or within, ISS | involved in, IEA

Genes annotated directly: involved in, IBA (4):
atr1 DDB_G0283749 DDB_G0286539 dotA

Genes annotated directly: acts upstream of or within, ISS (4):
- fhkC (FHA domain-containing protein)
- fhkD (FHA domain-containing protein)
- fhkE (FHA domain-containing protein)
- rad17 (hypothetical protein)

Further genes annotated to more specific terms (11):
cut5, DDB_G0268216, DDB_G0269744, DDB_G0283337, DDB_G0284139, DDB_G0284175, DDB_G0284227, DDB_G0284387, fhkB, mre11, mus81
